Organism: Homo sapiens
Source: miEAA, GO Annotations indirect mature

microRNAs (80):
hsa-miR-3652, hsa-miR-4291, hsa-miR-665, hsa-miR-4763-3p, hsa-miR-335-5p, hsa-miR-6838-5p, hsa-miR-4485-5p, hsa-miR-497-5p, hsa-miR-4695-3p, hsa-miR-2276-3p, hsa-miR-214-3p, hsa-miR-4676-3p, hsa-miR-1304-3p, hsa-miR-765, hsa-miR-1827, hsa-miR-6787-3p, hsa-miR-5685, hsa-miR-4693-5p, hsa-miR-642a-5p, hsa-miR-4469, hsa-miR-3619-5p, hsa-miR-892c-3p, hsa-miR-339-3p, hsa-miR-6081, hsa-miR-6893-5p,
hsa-miR-4638-5p, hsa-miR-668-5p, hsa-miR-4436b-5p, hsa-miR-2276-5p, hsa-miR-424-5p, hsa-miR-16-5p, hsa-miR-452-5p, hsa-miR-1207-5p, hsa-miR-1307-3p, hsa-miR-1909-3p, hsa-miR-6880-3p, hsa-miR-7160-5p, hsa-miR-6165, hsa-miR-6764-5p, hsa-miR-143-5p, hsa-miR-4768-3p, hsa-miR-93-3p, hsa-miR-4649-3p, hsa-miR-5092, hsa-miR-6716-5p, hsa-miR-5698, hsa-miR-3929, hsa-miR-4690-3p, hsa-miR-6499-3p, hsa-miR-135a-5p,
hsa-miR-24-3p, hsa-miR-6884-5p, hsa-miR-4722-5p, hsa-miR-135b-5p, hsa-miR-761, hsa-miR-4726-3p, hsa-miR-6783-5p, hsa-miR-4772-3p, hsa-miR-504-3p, hsa-miR-6722-3p, hsa-miR-3135b, hsa-miR-485-5p, hsa-miR-4430, hsa-miR-15a-5p, hsa-miR-6808-5p, hsa-miR-6840-3p, hsa-miR-4478, hsa-miR-6892-3p, hsa-miR-6741-3p, hsa-miR-922, hsa-miR-940, hsa-miR-3655, hsa-miR-4699-3p, hsa-miR-4279, hsa-miR-15b-5p,
hsa-miR-4733-5p, hsa-miR-4284, hsa-miR-195-5p, hsa-miR-1915-3p, hsa-miR-6818-3p

microRNA set: AF-1 domain binding (GO:0050683)
